iron incorporation into metallo-sulfur cluster (GO:0018283)
Homo sapiens, miEAA, GO Annotations indirect mature

microRNAs (114):
hsa-miR-1284, hsa-miR-4757-5p, hsa-miR-7153-3p, hsa-miR-936, hsa-miR-545-5p, hsa-miR-222-5p, hsa-miR-6737-5p, hsa-miR-4736, hsa-miR-6890-3p, hsa-miR-125a-3p, hsa-miR-6778-3p, hsa-let-7i-5p, hsa-miR-4635, hsa-miR-4458, hsa-miR-30a-3p, hsa-miR-203b-3p, hsa-miR-7158-3p, hsa-miR-608, hsa-miR-663a, hsa-miR-640, hsa-miR-5692b, hsa-miR-1224-3p, hsa-miR-6506-5p, hsa-miR-935, hsa-miR-199b-3p,
hsa-miR-6741-3p, hsa-miR-2681-5p, hsa-miR-30d-3p, hsa-miR-500b-3p, hsa-miR-4796-5p, hsa-miR-299-3p, hsa-miR-342-5p, hsa-let-7f-5p, hsa-miR-411-5p, hsa-miR-378a-5p, hsa-miR-4638-5p, hsa-miR-6744-3p, hsa-let-7a-5p, hsa-miR-98-5p, hsa-miR-519d-5p, hsa-miR-370-5p, hsa-miR-6082, hsa-miR-100-5p, hsa-miR-1270, hsa-miR-619-5p, hsa-miR-601, hsa-miR-4726-3p, hsa-let-7d-5p, hsa-miR-6812-5p, hsa-miR-374a-5p,
hsa-miR-124-3p, hsa-miR-3934-5p, hsa-miR-620, hsa-miR-212-5p, hsa-miR-6821-3p, hsa-miR-1193, hsa-miR-6893-5p, hsa-miR-4680-5p, hsa-miR-6878-3p, hsa-miR-4536-5p, hsa-miR-6819-5p, hsa-miR-4738-3p, hsa-miR-940, hsa-miR-6790-3p, hsa-miR-374b-5p, hsa-miR-3665, hsa-miR-506-3p, hsa-miR-4740-3p, hsa-miR-589-5p, hsa-miR-1908-5p, hsa-miR-4664-5p, hsa-miR-193b-5p, hsa-miR-3129-5p, hsa-miR-369-3p, hsa-miR-4772-3p,
hsa-miR-658, hsa-miR-650, hsa-miR-5692c, hsa-miR-548c-3p, hsa-miR-6808-5p, hsa-miR-582-3p, hsa-miR-3663-5p, hsa-miR-1304-3p, hsa-miR-1827, hsa-miR-4651, hsa-let-7g-5p, hsa-miR-624-3p, hsa-miR-1252-3p, hsa-miR-4500, hsa-miR-522-3p, hsa-miR-1307-3p, hsa-miR-559, hsa-miR-3612, hsa-miR-6747-5p, hsa-miR-8066, hsa-let-7c-5p, hsa-miR-199a-3p, hsa-miR-6813-3p, hsa-miR-6131, hsa-let-7b-5p,
hsa-miR-3662, hsa-miR-202-3p, hsa-miR-3165, hsa-miR-145-5p, hsa-miR-8056, hsa-miR-30e-3p, hsa-miR-4728-3p, hsa-miR-222-3p, hsa-miR-6866-5p, hsa-miR-6742-5p, hsa-miR-6787-5p, hsa-miR-764, hsa-let-7e-5p, hsa-miR-4284
